Transcription factor: ZNF727 (zinc finger protein 727)
Species: Homo sapiens
Database: ChEA3 tissue library, endocrine glands
Content: genes co-expressed with the factor in samples of this tissue

Co-expressed genes (300):
ZNF676, CC2D2B, OR10AD1, FRMPD2, RP11-118B18.3, RP1-3E10.2, RP11-602M11.4, HYDIN2, FRMPD2B, CIAPIN1P, ENPP7P10, RP11-376N17.4, NMNAT1P1, NDUFB4P6, RP11-550I24.3, RP11-448K10.1, RP11-162G10.1, AC104058.1, LRIG3, HYDIN, KRTAP5-11, ST6GAL2, RP11-427P5.2, RP11-317B17.4, MKRN5P,
NDUFA3P2, CCDC148, AC026348.1, RP11-550A9.1, ZNF354B, OR11Q1P, AL365273.1, MED28P3, CTD-2542C24.14, CTD-2007H13.1, ZNF736, RP11-395M19.1, RP11-556G22.1, SLC2A3P2, BMP2KL, ZNF91, PIWIL1, HMGN2P28, FAM184A, RP11-477L16.2, NIPAL3, LRBA, MAGI3, SNX18P3, CTD-2553L13.7,
RP11-255H23.2, RP11-342L8.2, MRPS35P3, SNX18P1Y, CTC-344H19.6, LRRC37A4P, FSCN1P1, CEP128, RP11-204M4.1, BNIP3P30, RP11-6J24.3, RLIMP2, RP11-822E23.6, DNM1P47, RP13-726E6.2, OCLN, DUXB, CNMD, PATJ, NAV2, AC011816.1, YLPM1, MAOA, TRPC5, GOLGB1,
ZNF728, MYO5C, AFF1, AC124312.1, LONP2, FRMD3, CCDC187, RP3-384D21.2, GRHL2, RIMBP2, KDM4C, DOCK3, ITGB3, UHRF2P1, TAF1, C1GALT1P1, AFDN, FOCAD, MTR, CUBN, ITSN2, MCTP2, RP11-106E7.1, ZNF208, ZNF772,
ENTPD1, CDCA4P1, OR2A2, NBPF12, BOC, MAP3K1, TULP3P1, FARP1, SNX18P2, TMEM132D, NTRK2, UTRN, SPTLC3, GTF2I, RP1-161N10.1, RP11-114N19.5, DPRXP7, FNDC1, GXYLT2, OR52B5P, CHD6, RP11-248J23.7, EFCAB13, ERVW-1, TENM1,
AP000769.1, ERCC6, OR52B6, GAPDHP39, CAPS2, OR2A3P, RCAN3, IKZF2, HTR1DP1, ENPP7P6, BAZ2B, KLF17P1, RP13-36G14.3, HLA-DPB2, RP11-313M3.1, RP11-757O6.6, RP11-848G14.5, AC136896.2, RBP2, AC005042.2, RHOT1P1, CFAP70, RPSAP32, PCM1, BNIP3P16,
ESR1, OR7E47P, AF131215.1, CRYBG3, ERVV-1, ZNF486, NBEA, DDX3P1, RP11-174F8.1, KAT6B, TRANK1, ENPP7P12, ZNF471, RP11-73E6.2, SPG11, ZNF859P, DNAH6, ENPP7P8, ARNT2, CPLANE1, TSHR, DOCK1, RP11-403I13.10, ITGA9, RALGAPA2,
UGT1A12P, ARFGEF3, KIAA1671, SP8, GLG1, ZNF33A, ALDH7A1P1, PTPN13, VSIG10, SH3BGRL2, RP3-388M5.8, TULP4, RP11-1264N5.1, UPP2, PLXNA4, AC005539.2, ULK4, IGSF1, HRNR, AKAP13, NCOR1, RP11-354B3.1, MAGI1, ALK, CTC-493P15.2,
CFAP44, ZNF84, TTC3P1, ANKRD6, SLIT3, MACF1, DOCK9, NSD1, ZNF483, AR, BPTF, SETX, STK33, CPVL, CCT4P2, UNC5C, IQCH, NAGS, PCDHGB3, RANBP2, IRS4, ZNF532, UGT1A11P, RP11-71H17.1, ANKRD20A19P,
CTD-2554C21.2, DMXL1, RP11-384L8.2, ATP9B, COL4A5, KIF27, ALPK1, CLIP4, RPL7L1P12, TTC39B, POLR3DP1, UBQLN3, SPTAN1, ZFP62, NT5C2, RP11-281O15.2, PKP4, NANOGP4, OTUD4P1, AL513122.2, TMF1, OR2A7, RIMBP3, HDAC1P1, B4GALNT2,
DOP1A, RP11-320P11.1, SLC5A3, PHB1P2, TRRAP, LIMD1, BICD1, LONRF2, DDX10P1, LNX1, RPL17P3, EPB41L5, NAV1, KIAA0825, RP11-301M17.2, RP5-1022E24.6, TRMT44, RPL17P17, APOL4, BLTP1, PIGQP1, ALMS1, RP11-134E15.1, GTF3C1, RP11-124L9.2,
UBE2CP1, SORT1, SLC7A2, CLUHP3, ABCA13, KDM3B, FSIP2, TSGA10, ARHGEF34P, SEMA6D, ST3GAL1, ATP13A4, CYP51A1P3, SAMD12, OLFM5P, AC084290.2, RBM12B, OR2Q1P, AC107081.1, KANK1, SH3YL1, TRAK1, RP11-550A18.1, TRAK2, DLX5
